microRNA set: NONHSAG038892
Species: Homo sapiens
Database: miEAA, NPInter mature

microRNAs (12):
hsa-miR-129-5p hsa-miR-141-3p hsa-miR-144-3p hsa-miR-200a-5p hsa-miR-200b-5p hsa-miR-216a-3p hsa-miR-27b-3p hsa-miR-3167 hsa-miR-3681-3p hsa-miR-495-3p hsa-miR-5688 hsa-miR-876-5p
